Organism: Homo sapiens
Source: Harmonizome dataset Achilles Cell Line Gene Essentiality Profiles
Set type: cell line
Association: gene-cell line associations by sensitivity of cell line to gene knockdown
Measurement: relative cell proliferation

Increased fitness (200):
RPS11, NXF1, AURKB, UGT1A3, UGT1A4, HOXB6, SPRY4, TAS2R38, IMPDH2, PPP2R2D, APOM, SLU7, ARG1, VPS13B, ACP7, NRF1, PLAU, USP7, SMG6, IL1RAP, ZNF135, CDCA8, LOC647208, EIF3F, DCLK3,
LSM4, EGFR, U2SURP, THRA, NUCLEOLIN, DERA, LOC390705, ZNF93, PRPF31, SNRPA, NAPA, SSTR1, METTL14, ACLY, SERHL2, RAD17, OCM, NSD3, ITGB3BP, CABP5, SPATA8, DDX47, NELL2, NUP153, CD46,
MED14, RPL5, DNAJB4, MAP2K6, NME5, UGT1A7, NAPSA, KCTD8, EPB41, ACTB, TARDBP, NUDT1, NAPG, TAF1B, UCP3, CTSG, KRT13, ENO1, MED20, TPCN2, LIPH, KLF5, IQGAP1, NR3C1, SLC30A1,
IFI16, NAPEPLD, PNPT1, PAQR5, SLC35A4, LONP1, GUCA2A, NUMA1, LCN15, UCK2, NR0B2, CKAP5, RGSL1, ARPC4-TTLL3, ALDOA, PCDHGA2, AFG3L2, MCHR1, PPP1R12A, DDAH1, TRIM58, RPH3A, RARS1, GPR183, PRKAR1A,
PPP1R12B, NONO, RNASE8, PPP6C, KCNN2, GOLGA4, DIMT1, ZNF25, REG3A, GPS1, MAPK9, CAPZB, ZCCHC13, PSMC5, SNRPD2, EPHA5, USP14, ENAH, CENPN, SPTLC1, CCR1, CPN1, ZMYM1, LSM1, ARCN1,
SEM1, PTPA, POLD1, TNFSF12, PCLO, RAD9A, MMP23B, IL13, IFI30, LEP, GTF2F1, FBXL20, PPIL1, ASL, BRMS1, APEX1, PCDHGC3, WEE1, IKBKG, WBP11, CD58, WDR83, EBF1, AP2S1, SLC6A20,
LRRFIP1, ZNF461, OR51V1, IL1B, EIF4A3, RPS15, HCAR2, MSH2, ZNF496, PIAS4, KLRC2, PSMC1, BRSK2, FAM131B, CHD8, NDUFS1, PIN1P1, ZNF626, SRSF2, HOXA9, SIRT1, ADAM21, CX3CR1, PSMC4, PHF11,
EID2, DEGS1, JDP2, RICTOR, GATA4, PPIL4, RHOB, UGT2B4, BIRC6, USP5, MYCBP2, COPS8, OR2T4, RAB33A, GGH, EFNA2, SLX9, POU2F3, TAS1R2, FZD8, UGT1A1, IRF8, DNM1L, EEF2, DDOST

Decreased fitness (168):
PTBP1, IMMP2L, CHST12, B4GALT2, MARK3, RHOA, THNSL1, ACTR3B, MSMO1, ZNF485, OR7E91P, CDK4, POLN, TFAP2A, RNF167, HTR4, EML2, SLC16A12, PISD, SLCO2A1, GSR, SLC27A5, ZNF557, OR52W1, HTR2C,
ACSL3, PPARG, EPS8, SLC22A9, MAPK13, MAP3K1, API5, G2E3, SLC12A2, CTSA, SIM2, MBL2, ST3GAL3, GABPB1, MST1R, TNFAIP8, H2BP1, TMOD1, ACTN4, QTRT2, PRKCQ, IVD, GJA9-MYCBP, SMAD4, BEGAIN,
PRSS48, PPP3CB, TSN, CLDN14, TP53RK, METAP1, STK32C, VILL, LYVE1, ZNF696, NRIP1, PNLIP, C19orf48P, ZNF766, HIVEP1, PLCB3, LOC442028, COQ8A, MAP2K4, BATF, SLC25A23, RGL4, SMS, HYLS1, SLC16A1,
MMP25, PRSS55, MEF2C, SCARA3, CPA2, KRT24, NCOR1, GSS, ASNS, LYN, PSMD4, NME1-NME2, PEBP4, RIPK1, NFYB, ZNF324, USP17L3, TBL1XR1, CACNG2, SCAF11, HPS6, IGSF8, ID4, PAPPA2, PUF60,
CRMP1, LRP4, MAP3K12, BCLAF3, CHFR, DKK3, LPAR1, SCN1B, HSPA4, MADD, H2AB2, TNFSF13B, NFATC2, KCTD3, SYNJ2, PECAM1, FBXL5, ITGA3, USP17L4, NRP2, LILRA3, ACVR1, SULT1A1, USP10, EED,
PSMA8, TEC, MAST2, TBC1D9B, PIK3C2G, SDR9C7, ZNF8, USP49, H2BC18, KCNV1, PPP1R7, GPR78, HOXD11, IMPA2, DLX1, USP17L1, GAMT, OGG1, MELK, IMMP1L, PNPLA5, SLC10A6, CCNJ, OXSM, CLASRP,
ECI2, TUBA1A, PLIN3, CHI3L1, PPP1R9A, SRSF4, AKR1B1, CHID1, PTPRCAP, DTNB, ADRB3, CBX6, SP4, MAN1A1, MET, HLA-DMB, INSM1, PRDX3

Gene list: CAL120
disease: adenocarcinoma, breast (Cell Line Ontology, CLO_0002179)
